Organism: Homo sapiens
Source: Human Reference Atlas ASCT+B tables
Organ: allen brain
References: Siletti, Kimberly et al. 2022. "Transcriptomic diversity of cell types across the adult human brain." bioRxiv. https://doi.org/10.1101/2022.10.12.511898; https://doi.org/10.1101/2022.10.12.511898

Gene markers (3):
- AC004538.3
- LINC02153 (long independently transcribed non-coding RNA 2153)
- RP11-60A8.1

Cell type: CA13_184, allen brain
Located in: hippocampal gyrus (formation)
